Transcription factor: ZNF676 (zinc finger protein 676)
Species: Homo sapiens
Database: ChEA3 tissue library, colon
Content: genes co-expressed with the factor in samples of this tissue

Co-expressed genes (300):
VN1R76P, TCP10L2, CERS3, RPSAP27, UGT2A3P7, CTC-441N14.4, RP13-213K19.1, AF228730.13, RPL6P9, RP11-486M3.2, ZNF72BP, OR4V1P, MTCO1P49, OR4K1, PRAMEF31P, CNTNAP3P1, RP11-378I6.2, CCNQP1, RP11-726G23.12, AC110754.3, OR4A45P, RP11-407P18.1, GOLGA8G, MGAT4EP, VN1R35P,
RP11-375A20.1, Z84721.4, OOSP1P1, POTEA, TPTE, TRMT112P7, RP11-769N22.2, PPP3R2, RP11-68D16.1, TNN, DRD3, BTG3P1, ELSPBP1, RFPL4AP7, DPPA5P1, CNTNAP4, CENPIP1, RGPD4, NOPCHAP1, CADM2, AC073987.2, AC011515.2, ANKRD30A, SEC14L3, Z95704.3,
KRT18P59, RP11-170L3.6, UBE2D3P4, POTEM, EFL1P2, OPALIN, RP11-241F15.3, SALL4P7, RP11-270B14.1, C4orf17, CTD-2336H13.1, RP11-19G24.2, ZNF285, MED6P1, RP11-235P11.1, OR8K1, RP11-567G24.1, GALNTL5, ZAN, SV2C, NDUFA5P6, AC008072.1, KIR3DP1, AGBL1, TMEM247,
AMZ2P2, CNBD1, UNC5D, ZNF471, EPPIN, LRIT1, FAR2P1, VN2R3P, CTCFL, LRRC72, CLUHP8, RP3-455E7.1, RP11-510I21.1, RPL7L1P9, RP11-37J13.1, AC005255.5, BPIFC, PPP1R8P1, POTEB, DEFB108D, B3GALNT1P1, RP11-257I8.1, PRAMEF1, RP11-399F4.1, RP11-586E1.1,
NTMT2, RP11-81H14.3, RP11-681L4.2, FRG2LP, KCNMB3, MTCO3P10, RP13-177J6.4, DEFB126, LDHAL6A, CTD-3020H12.3, RP4-775D17.1, RP11-710N8.3, CCDC83, GAPDHP42, SEL1L2, PPIAL4G, ATP5F1AP10, APOL4, TMEM232, RP11-1166P10.6, AMER3, GCNT1P4, CRISP1, MEIG1, MTND1P3,
PA2G4P2, CACNB4, SLC12A3, SLC22A25, RP11-669M2.2, KRTAP24-1, RPL30P11, EFCAB3, OR52Q1P, ZNF234, RP5-930J4.5, NLRP13, CTC-369M3.1, TLR12P, OR9N1P, RP11-734E19.1, OR7D4, TIGD1, AC104308.2, RP11-126M14.1, ZYG11AP1, RP11-560O20.1, GRK7, L3MBTL4, MYO16,
FAM197Y9, BLACE, OOSP2, AC000367.1, AKR1B15, RP11-429O2.1, FXNP1, POLD2P1, SSX6P, MROH9, TMPRSS11F, MFAP1P1, ABCA9, RP11-402J7.2, SGO1P1, SEPTIN14P1, OR3A1, KRT39, MPPED2, RDH16, KYNUP1, RP3-348I23.3, RP11-795H16.2, MAP3K19, OGFOD1P1,
ANKRD20A9P, MROH2B, ZNF568, RP11-9J18.1, ANAPC10P1, OR6C71P, CIROZ, ERVW-1, RP11-325K19.2, SNX31, MAS1, STK33, CTC-260E6.12, RP13-580B18.1, EIF4A1P8, OR4D1, C18orf63, OFD1P17, TCP1P1, NELL1, ANKUB1, OR5AL2P, AC107399.1, PRAMEF17, OR9L1P,
ATG3P1, SRP72P1, CHODL, POTEC, ANKRD20A3P, AP002962.1, STRADBP1, HSPD1P8, CFAP221, DELEC1, RP11-574M7.1, UNC80, RP11-56H16.1, RP11-4M23.7, PRUNE1P1, HNRNPH1P2, CNTN6, POM121L4P, NTRK3, PRAMEF11, LDHAL6CP, CCDC30, AC097533.1, IFNA14, MCHR2,
ZP2, AMPH, PRAMEF32P, OR5BB1P, CEP126, PP2D1, CTB-179I1.1, ZNF542P, ZNF429, NEGR1, CCDC169, MRPL53P1, CNIH3, CTD-2122P11.1, TTC34, TRAPPC3L, SDAD1P2, TMPRSS12, GALR1, RP5-1158E12.2, RPL7P24, KLF18, RPS4XP5, EIF4A1P6, RPS6P8,
KCNA7, KCNH5, RP11-466J24.1, MYH8, OR52R1, SLC35G3, ST8SIA5, RP11-805L22.2, AC010141.8, RP11-696N14.3, HYDIN, RPL7P46, KASH5, OR11H6, APOBEC2, FABP5P3, BNIP3P41, EGLN3P1, RP11-368N21.1, OR1P1, DSC1, XXBAC-BPGBPG24O18.1, ASS1P2, ADGB, ZNF780A,
KCNV1, CDH12, FYB2, NPM1P28, NXNP1, SPATA31F3, GCSAML, GEMIN8P2, RP3-492P14.2, ACE3P, OR5AC4P, CPN2, SPTA1, RP11-465I4.3, CTC-830E23.1, ZNF37A, DDX4, MAGI2, DEFB119, FRMPD2, RP11-429P3.2, UBTFL1, SERPINB13, ZNF578, EEF1DP7
